PFOCR Pathways 2023
Organism: Homo sapiens
Source: Enrichr
Each entry lists genes read from a pathway figure of a published paper.

## PMC3429879 F1
Genes: PNP, TK1, DCK, PNP2, TK2

## PMC5037286 F2
Genes: SHARPIN, FBXL2, NLRP3, BRCC3, TRAF2, TLR4

## PMC4399027 F2
Genes: RET, NTRK3, NTRK1, TPR, AGK, AKAP9, BRAF, ETV6

## PMC4399085 F3
Genes: AR, SUZ12, RELA, EED, STAT3, RBBP4, EZH2, RELB

## PMC4400383 F3
Genes: RHEB, AKT2, GAB1, PTEN, TSC2, PDK1

## PMC4400874 F3
Genes: TRPM2, GPRC6A, CASR, NLRP3, TRPV2

## PMC4401125 F1a
Genes: CAD, DIABLO, BAD, BAX, GATA1

## PMC5214729 F4
Genes: STRADA, NRF1, HMGCR, TSC2, MTOR

## PMC4401249 F4
Genes: GRIA2, CREBBP, PRKCB, KRAS, PRKACB, GRINA

## PMC4820821 F1
Genes: EVC, BOC, SMO, GAS1, SUFU, PTCH1, KIF7, EVC2

## PMC4402634 F3
Genes: DAO, MAX, DAXX, UST, SRF, NODAL, FRK

## PMC7783467 F3
Genes: KLB, TG, FGF15, FGF19, FGF21, TGFBI, CYP7A1, FGFR4

## PMC4403492 F1
Genes: RB1, CDK6, TERT, CDK4, UBE3A, TP53, KDM6B, MDM2

## PMC4403552 F1
Genes: GRK2, GSK3B, MARCKS, GRK3, DGKA, CSK

## PMC4403665 F1
Genes: SMAD3, SMAD2, SRC, SMAD4, MTOR

## PMC4403761 F1
Genes: MYD88, EGF, TRAF6, TRADD, TRAF2, TAB2, TLR4

## PMC4403904 F1
Genes: TGFB1, SMAD3, MYD88, SMAD2, SMAD4, TRAF6

## PMC7434719 F4
Genes: TGFB1, SMAD3, SMAD2, SP1, SMAD4, MUC5AC, SMAD7, MAPK14

## PMC6947155 F1
Genes: LATS2, LATS1, TAFAZZIN, MST1, PDK1, EGFR, LPA

## PMC4405118 F1
Genes: SHH, SMO, SUFU, GLI2, GLI3

## PMC4405775 F1
Genes: SRC, STAT3, PI3, SGK3, RELB

## PMC4407080 F1
Genes: EED, MAX, MOK, TAB2, GRB2, CD14

## PMC5811630 F7
Genes: PNP, DUT, DCD, PDHB, LPA

## PMC4407294 F2
Genes: RELA, SRC, CXCR2, SMO, CXCR1, STAT3, PTEN, EGFR

## PMC4408550 F1
Genes: SMAD4, FURIN, PLG, SMAD7, SMAD6

## PMC4409298 F7
Genes: YAP1, SMAD5, CCL12, SMAD1, CCL2, CCN2, CCN1

## PMC4410181 F2
Genes: SMAD3, SP1, BCL10, CD28, PDK1, DNMT1, FOXP3, MALT1

## PMC4411486 SF3
Genes: DAO, MAX, FOS, TAB2, GRB2, CD14, GCK

## PMC7940178 F1
Genes: TG, BAD, NLRP3, NEB, PGD

## PMC5877395 F1
Genes: SOX2, ANXA2, MIEN1, CDH2, NANOG, PLG, S100A10

## PMC4412741 F2
Genes: GAL, SRC, CD59B, RICTOR, CD59, MTOR

## PMC4413232 F10
Genes: SHH, PRC1, GLI2, BMI1, GLI1

## PMC4413635 F1
Genes: RB1, CDKN2A, CDK6, CDKN2B, CDK4, ERBB2, CDK2, MTOR

## PMC4414131 F2
Genes: GOLPH3, MYO18A, OGT, VPS35, MTOR

## PMC4415653 F3
Genes: COPS5, SP1, JUN, STAT1, NACA, TPM3, WDHD1, ATF4

## PMC4415653 F6
Genes: MEF2A, RELA, RXRA, SP1, ELK1, ATF4

## PMC4417610 F2
Genes: SRC, STAT3, HGF, GAB1, GRB2, TYR

## PMC4418230 F2
Genes: SSB, RPIA, MMUT, SDHB, SDHA

## PMC4418510 F1
Genes: CYLD, TRAF6, TRADD, TRAF2, RIPK1

## PMC4418918 F6
Genes: XIAP, PDCD4, PDK1, EIF4E, PIK3CG

